Organism: Homo sapiens
Source: Harmonizome dataset GEO Signatures of Differentially Expressed Genes for Diseases
Set type: disease perturbation
Association: gene-disease associations by differential expression of gene following disease perturbation
Measurement: gene expression by microarray

Increased expression (300):
PI3, CFAP157, TMEM67, DEFB4A, PPP4R1, AKR1B10, S100A7A, SALL1, KYNU, OTX2, CRP, RPL13A, LOC400590, BMAL2, TADA2A, RPLP0, ELK4, BPESC1, PXT1, MMP20, TPI1, ANKAR, CTLA4, MRGPRX1, LOC339622,
RPL41, PTPRR, CAPZA1, EIF4A3, ZNF627, GLRA3, ATP5MF, PDZK1IP1, FBN2, LOC646903, SERPINB13, EYA4, RPS2, SLC25A31, EPYC, SEL1L3, KIAA0825, PHF19, LINC00559, PSME1, GNGT1, SLC6A4, PIM2, ARPP21, CCDC124,
PGAM1, MPZL2, VENTXP1, NCR3, DR1, CDC14C, CLCA2, SDHB, CLEC7A, MAPK6, LEF1, KCNK10, IKZF3, TMEM165, CPXCR1, PPM1H, GJB2, GPR15LG, OSGEP, ZPLD1, SPRR2B, CCNB2, ESCO2, PTPN2, SNHG4,
PAK5, ZIC1, TRBV7-3, ZNF781, ADAP2, NKAIN3, RPL10A, HLA-DRB6, SERPINB3, FABP5, P2RY10, RIC8A, TERB2, CYP4F30P, RAB5IF, FBXO10, MPL, MICALL1, OR51E2, CASC2, KIF2A, SPTLC2, EXOC3, ABCC1, ST14,
GLRX3, TWF1, PPP3R2, TTC29, TRIM65, RPS18, TGM1, PRSS53, CDH8, SLC6A20, BCL2L15, RGS1, CCER1, VPS29, NUB1, CLEC2D, HDAC1, GYPA, PIWIL1, SLCO5A1, LOC286359, KDM3A, RAD51, CD6, LRR1,
FABP3P2, LOC284950, TRIM10, CYCSP44, SLC17A8, TRPC4, SH2D1A, MRPL45P2, CXCR6, CAMK4, ASXL3, GOLGA2P5, ZNF99, TRIM69, CD24, SLC39A6, CABS1, RPL23A, FUT3, FCMR, STXBP5L, PYCARD, MYPN, TXLNB, RUNX2,
KCNA3, LOC100506100, C1orf50, SPOCK2, LINC00629, YPEL4, NR4A3, PGM2, LOC100127886, LINC00550, IL12A, AGTR2, HHIP, SETDB2, GPR135, CD28, TOR4A, RGS4, IGFBP1, NR0B1, IL12RB1, LOC100289090, EIF5, LINC02249, RERE,
ITIH2, ACSL6, TPD52L2, S100A12, SHC2, PRELID1, DSG3, NEK9, ICOS, VWA8-AS1, DNMT3A, SFN, IGSF3, SLCO1B1, GRHL3, PAGR1, LOC646548, TBX20, TNFSF8, CARHSP1, PPP4R3C, HS3ST3B1, LOC100286922, DUSP18, TAP2,
PTTG1, STON1, MS4A3, ZNF876P, LCE3D, ZC3H12A, NUDT22, SLC38A5, MOXD1, FBXO46, IFNW1, KNG1, MFNG, GPC5, GJB6, SIT1, CFAP161, OR5G1P, ZNF229, ZC3H3, PWRN1, EHF, OLFM3, TKTL1, ELFN1,
SLC30A8, TMCO1, RAB3IP, PLCH1, BANK1, RGS20, FGD2, KRT16, FLJ43944, PPP1CA, IQSEC2, PRDM4, CNFN, KRT222, WNT5A, GFUS, SLC8A1-AS1, PURG, RANBP3L, GM2A, NECAB1, TMEM45B, AFG1L, STBD1, B3GNT8,
HPSE, PHLDB3, CCDC68, POFUT3, CXCR4, DNASE1L3, MMP24, ADCYAP1, TOR1AIP2, CCDC88C, ELAC2, KATNAL2, CHRNA3, STRADA, TRBV27, COMMD6, CPAP, ARPC1A, LIN54, CFAP90, VMA21, LOC100131860, CYLD, NAGPA, SLAMF7,
LTBR, ALKBH7, HTN3, LOC729307, PSME2, SOCS3, DDX39A, POLR3G, RALGAPA1, FGD3, POPDC1-AS1, HERC6, KCNJ15, SYNRG, ZNF460, CHTF18, AKR1D1, GRK7, PPP4C, MBOAT1, ERVV-1, PCED1B, KPNA2, BTF3, ZNF355P

Decreased expression (300):
LY86-AS1, LOC339260, DNAH14, CHERP, LOC339862, PELI3, LOC283475, OPRM1, LOC100129112, MTCH1, XRCC6, SV2C, ZNRF2P1, CCNYL2, NLN, NAA30, LINC00301, PRKCE, KDM4B, OTUD1, LOC643711, PDXDC1, MLXIP, ABCC6P1, CNBD1,
MIR137HG, SLC12A1, CATR1, KANK1, GNRHR, RPL11, ANKRD18A, MMP8, USP11, MSRA, SPG21, NCAM2, NR1I3, AQP4, RPS9, IL4, HYAL6P, CNTN5, RPS6KA6, HFM1, MYLK4, GUCA1C, SERP2, ELAVL4, BCL9,
TMEM247, OSBP, LOC100506379, AKAP5, FAM153B, ANKMY1, LINC00566, KIAA1549L, LOC400692, SKP1, RAD21L1, SLC25A30, ADAMTS20, INPP5A, SLC4A9, DOCK1, SNU13, PRR14L, ZNF80, DIRAS2, TMEM143, TNRC6A, TKTL2, TTC41P, DYNLT2,
POU6F2-AS2, ANXA2P2, SRP14, LAS1L, LOC100996457, SVIL, IFNK, SATB2-AS1, IQCH, RSPH14, OR51I2, ATAD5, MDN1, RAB3GAP1, ASAH1, GON4L, ZNF75A, LINC00572, CAPRIN2, ADAM22, SCD5, ZSCAN23, PLIN2, LINC00488, CYLC2,
LINC00113, ZNF280B, IARS2, UGT2B4, AFG3L1P, GOLGB1, REEP5, DKFZP761C1711, WNT9A, SP2, CCDC30, ZNF626, YLPM1, NSD3, TBXT, FAM47A, MTREX, COP1, LETM2, FRMD4A, STARD6, TMEM25, OR5H1, APCDD1L-DT, PALM2AKAP2,
RTN4, SCN11A, RPS28, KLHL10, FCRL4, LINC00663, ZC3H11D, MOBP, JAZF1-AS1, TNKS, ATP9B, SHISA3, FSTL5, GSDMB, CFAP36, CALCOCO2, ILDR2, CSMD1, CDH22, MRO, MYLK3, CCDC144A, EFNA5, MGAM, REXO6P,
CBX8, TCEA1, ZNF592, SNX25, ACTR10, LINC00616, ABCC12, LOC643085, CPB2, LIFR-AS1, TLN2, CLLU1, ATP2B3, ADCY2, LOC340340, ARHGEF12, SLC6A2, SNTB1, RHBDD1, LOC100130458, PDCD6IP, GRIK2, HEXA-AS1, PRRC2B, ANKRD30B,
CDK5RAP2, COPS4, LRRC38, SLC2A11, MYT1L, CARMIL1, UBE2U, CACNA1E, ICA1L, LINC00326, SPATA9, LOC644852, PDE11A, LOC100505817, HOXA10, HESX1, BHMT, HGF, FLJ25758, ODF4, UGGT2, ANXA2, LOC100507201, XPNPEP1, NALCN,
SELENOW, KAT14, IGFN1, DPY19L1P1, ARHGEF40, ANXA11, BANF2, KLRC4, EPS15L1, LINC00299, ZNF208, NT5DC4, ATP11A, LRRD1, EPHA1-AS1, FAM66C, CAVIN4, DNAJC30, SFMBT2, CYP2C8, RTP1, FAM78B, TASOR, RXFP2, LINC01588,
TTC12, SFI1, PTPRS, ZNF829, LINC00309, LINC01550, PAX3, RPS10P7, ITGB3, RNF157-AS1, ZFHX3, ZFAND5, LINC00628, ABCG8, FIGLA, CLXN, CRISP1, TLE1, UNC5D, PARP15, SH3TC2, KLHL29, CFAP97D1, TMBIM4, LOC145845,
GTPBP10, CCT8, VAPA, EP400, LOC149351, PRO2958, HOPX, CSH1, WFDC13, LIPJ, RPL10, OTP, GINS4, MYO16, DENND4C, GAK, IBSP, RIF1, ATXN7L3B, TPD52L3, FANCB, SHOX, DLGAP4, SEMA6D, PPFIBP1,
NHLH2, ZFYVE21, KCNJ13, DEFB114, DIP2C, TMLHE, UBOX5, RPL10L, RGP1, SLC5A12, DCTN1-AS1, ALKBH8, PLCZ1, TDH, TRIOBP, UNKL, LOC729652, IMMP2L, ERCC1, TAAR5, RNF17, ACOT12, TMEM167B, TEX15, SPART

Gene list: Psoriasis vulgaris_Skin tissue_GSE13355
Study: GSE13355
Link: http://www.ncbi.nlm.nih.gov/geo/query/acc.cgi?acc=GSE13355
